# Leukocyte, Peripheral blood, Undefined

Organism: Homo sapiens
Source: CellMarker 2.0
Tissue: Peripheral blood
Condition: Undefined

Marker genes (1):
- PTPRC (protein tyrosine phosphatase receptor type C): reported as CD45; experiment (PMID 33174555)

Cell Ontology: CL:0000738
Papers: Isolation of DNA aptamers targeting N-cadherin and high-efficiency capture of circulating tumor cells by using dual aptamers. Nanoscale 2020 (PMID 33174555)
